Disease: congenital myasthenic syndrome 14
Species: Mus musculus
Database: Alliance of Genome Resources disease annotations
Description: A congenital myasthenic syndrome characterized by autosomal recessive inheritance of slowly progressive development of limb-girdle muscle weakness with onset in early childhood that has material basis in homozygous mutation in the ALG2 gene on chromosome 9q22.
Identifier: DOID:0110669
Synonyms: CMS14; CMSTA3; congenital myasthenic syndrome 14, with tubular aggregates; congenital myasthenic syndrome with tubular aggregates 3
Parent terms: is a autosomal recessive disease; is a congenital myasthenic syndrome
Evidence codes: IEA electronic annotation

Associated genes (1):
- Alg2 (ALG2 alpha-1,3/1,6-mannosyltransferase): implicated via orthology, IEA based on ALG2 (Hsa)
